# negative regulation of MAPK cascade

Organism: Aspergillus nidulans FGSC A4
Source: Gene Ontology annotations
Aspect: biological process
Evidence codes: IBA biological aspect of ancestor

Any process that stops, prevents, or reduces the frequency, rate or extent of signal transduction mediated by the MAPKKK cascade.

Genes annotated directly (2):
- dspD (protein msgA): involved in, IBA
- ptcG (type 2C protein phosphatase PTC1): involved in, IBA

Further genes annotated to more specific terms (2):
- ANIA_03090 (guanine nucleotide-binding protein subunit alpha ganA)
- cpcB (guanine nucleotide-binding protein subunit beta)

Identifier: GO:0043409
Synonyms: down regulation of MAPK cascade; down regulation of MAPKKK cascade; down-regulation of MAPK cascade; down-regulation of MAPKKK cascade; downregulation of MAPK cascade; downregulation of MAPKKK cascade
Parent terms: is a regulation of MAPK cascade; is a negative regulation of intracellular signal transduction
Regulates: negatively regulates MAPK cascade
Child terms with annotated genes: negative regulation of stress-activated MAPK cascade (1); negative regulation of pheromone response MAPK cascade (1); negative regulation of p38MAPK cascade (1)
